Organism: Homo sapiens
Source: miEAA, GO Annotations indirect mature

microRNAs (55):
hsa-miR-8089, hsa-miR-6788-5p, hsa-miR-6785-5p, hsa-miR-3150a-3p, hsa-miR-3122, hsa-miR-4433a-3p, hsa-miR-6513-5p, hsa-miR-548s, hsa-miR-1343-5p, hsa-miR-450a-1-3p, hsa-miR-30c-2-3p, hsa-miR-939-5p, hsa-miR-1908-5p, hsa-miR-6771-3p, hsa-miR-6883-5p, hsa-miR-615-3p, hsa-miR-6825-5p, hsa-miR-3689b-3p, hsa-miR-4767, hsa-miR-4284, hsa-miR-4746-3p, hsa-miR-1273h-5p, hsa-miR-26b-5p, hsa-miR-2114-5p, hsa-miR-6763-5p,
hsa-miR-24-3p, hsa-miR-6787-5p, hsa-miR-6780a-5p, hsa-miR-4768-3p, hsa-miR-663a, hsa-miR-4683, hsa-miR-3689a-3p, hsa-miR-4728-5p, hsa-miR-6799-5p, hsa-miR-30b-3p, hsa-miR-5690, hsa-miR-3926, hsa-miR-6720-3p, hsa-miR-6888-5p, hsa-miR-5588-3p, hsa-miR-3175, hsa-miR-149-3p, hsa-miR-6779-5p, hsa-miR-3606-5p, hsa-miR-3190-5p, hsa-miR-6849-3p, hsa-miR-3913-5p, hsa-miR-4667-5p, hsa-miR-4700-5p, hsa-miR-20b-3p,
hsa-miR-665, hsa-miR-30c-1-3p, hsa-miR-3689c, hsa-miR-887-5p, hsa-miR-7106-5p

microRNA set: beta-N-acetylhexosaminidase complex (GO:1905379)
